FleN-1 iModulon
Pseudomonas aeruginosa PAO1, iModulonDB, dataset precise411

Regulator: FleN or AmpR
Function: Bacterial chemotaxis
Category: Structural Components
Overlap with the known regulon: precision 14%, recall 33%
Method: independent component analysis of an RNA expression compendium
Expression variance explained: 0.38%

Member genes:
- flgB (PA1077): flagellar basal-body rod protein FlgB [Cell motility]
- flgC (PA1078): flagellar basal body rod protein FlgC [Cell motility]
- flgE (PA1080): flagellar hook protein FlgE [Cell motility]
- flgF (PA1081): flagellar basal body rod protein FlgF [Cell motility]
- flgL (PA1087): flagellar hook-associated protein FlgL [Cell motility]
- fliC (PA1092): B-type flagellin [Cell motility]
- PA1093: hypothetical protein [Cell motility]
- fliD (PA1094): B-type flagellar hook-associated protein [Cell motility]
- PA1095: B-type flagellar protein FliS [Cell motility]
- PA1096: hypothetical protein [Function unknown]
- bdlA (PA1423): biofilm dispersion protein [Signal transduction mechanisms]
- PA1441: hypothetical protein [Cell motility]
- PA1458: two-component sensor [Signal transduction mechanisms]
- PA1463: hypothetical protein [Cell motility]
- PA1473: hypothetical protein [Cell motility]
- PA1474: hypothetical protein [Cell motility]
- PA1545: hypothetical protein
- aer (PA1561): aerotaxis receptor Aer [Cell motility]
- PA1608: chemotaxis transducer [Cell motility]
- PA1679: hypothetical protein
- PA1967: hypothetical protein
- PA2561: methyl-accepting chemotaxis protein CtpH [Cell motility]
- PA2652: methyl-accepting chemotaxis protein [Signal transduction mechanisms]
- PA2654: chemotaxis transducer [Cell motility]
- PA2788: chemotaxis transducer [Cell motility]
- PA2867: chemotaxis transducer [Cell motility]
- PA2869: hypothetical protein [Function unknown]
- PA2920: chemotaxis transducer [Cell motility]
- PA3307: hypothetical protein
- PA3348: chemotaxis protein methyltransferase [Cell motility]
- PA3349: chemotaxis protein [Cell motility]
- flgM (PA3351): protein FlgM [Transcription]
- PA3352: hypothetical protein [Cell motility]
- PA3526: hypothetical protein [Cell wall/membrane/envelope biogenesis]
- ampC (PA4110): beta-lactamase [Defense mechanisms]
- pctA (PA4309): chemotactic transducer PctA [Cell motility]
- pctB (PA4310): chemotactic transducer PctB [Cell motility]
- PA4326: hypothetical protein
- PA4520: chemotaxis transducer [Cell motility]
- PA4633: chemotaxis transducer [Cell motility]
- PA5072: chemotaxis transducer [Cell motility]
- cyaA (PA5272): adenylate cyclase [Nucleotide transport and metabolism]
